L-histidine catabolic process
Homo sapiens, Harmonizome dataset GO Biological Process Annotations 2025

Link: http://amigo.geneontology.org/amigo/term/GO:0006548
Set type: biological process
Association: gene-biological process associations from curated gene annotations
Measurement: association by literature curation

Genes (7):
AMDHD1 CARNMT1 CARNS1 HAL HECA HNMT UROC1
